Organism: Homo sapiens
Source: DSigDB
Evidence: Therapeutic Target Database

Inhibitor (4):
- ALOX5 (arachidonate 5-lipoxygenase)
- MAPK11 (mitogen-activated protein kinase 11)
- MAPK12 (mitogen-activated protein kinase 12)
- MAPK14 (mitogen-activated protein kinase 14)

Compound: Skf 86002
